diphthine-ammonia ligase activity
Aspergillus nidulans FGSC A4, Gene Ontology annotations

Catalysis of the reaction: ATP + diphthine + NH4 = ADP + diphthamide + H+ + phosphate.

Identifier: GO:0017178
Parent terms: is a acid-ammonia (or amide) ligase activity
Aspect: molecular function
Evidence codes: IEA electronic annotation

Genes annotated directly (1):
- ANIA_01653 (uncharacterized protein): enables, IEA
